# histone H4 acetyltransferase activity

Organism: Candida tropicalis MYA-3404
Source: Gene Ontology annotations
Aspect: molecular function
Evidence codes: IEA electronic annotation

Catalysis of the reaction: acetyl-CoA + histone H4 = CoA + acetyl-histone H4.

Genes annotated directly (2):
- ESA1 (NuA4 histone acetyltransferase complex catalytic subunit): enables, IEA
- GCN5 (histone acetyltransferase): enables, IEA

Further genes annotated to more specific terms (3):
HAT2, SAS2, HAT1

Identifier: GO:0010485
Synonyms: H4 histone acetylase activity; H4 histone acetyltransferase activity
Parent terms: is a histone acetyltransferase activity
Child terms with annotated genes: histone H4K5 acetyltransferase activity (2); histone H4K12 acetyltransferase activity (3); histone H4K16 acetyltransferase activity (2)
